Organism: Xenopus tropicalis
Source: Gene Ontology annotations
Aspect: molecular function
Evidence codes: IBA biological aspect of ancestor

Genes annotated directly (3):
- slc25a28 (solute carrier family 25 member 28): enables, IBA
- slc11a2 (solute carrier family 11 member 2): enables, IBA
- slc25a37: enables, IBA

GO term: ferrous iron transmembrane transporter activity
Enables the transfer of ferrous iron (Fe(II) or Fe2+) ions from one side of a membrane to the other.
Identifier: GO:0015093
Parent terms: is a iron ion transmembrane transporter activity
